Organism: Homo sapiens
Source: MSigDB 2026.2.Hs, Human Phenotype Ontology

Members (8):
ERF, FGFR1, FGFR2, FIG4, HOXA13, IHH, RAB23, VAC14

Gene list: HP_ABNORMAL_MORPHOLOGY_OF_THE_PROXIMAL_PHALANX_OF_THE_HALLUX
Abnormal morphology of the proximal phalanx of the hallux. An abnormal shape or form of the proximal phalanx of the big toe. [https://orcid.org/0000-0002-0736-9199]
Exact source: HP:0010052
